alcohol dehydrogenase (NADP+) activity
Escherichia coli K-12, Gene Ontology annotations

Catalysis of the reaction: an alcohol + NADP+ = an aldehyde or ketone + NADPH + H+.

Identifier: GO:0008106
Synonyms: alcohol:NADP dehydrogenase activity; aldehyde reductase (NADPH) activity; NADP-aldehyde reductase activity
Parent terms: is a alcohol dehydrogenase [NAD(P)+] activity
Child terms with annotated genes: aldose reductase (NADPH) activity (1); pyridoxine 4-dehydrogenase (NADP+) activity (1)
Aspect: molecular function
Evidence codes: EXP inferred from experiment; IBA biological aspect of ancestor; IDA direct assay; IEA electronic annotation; NAS non-traceable author statement

Genes annotated directly (11):
- ahr (NADPH-dependent aldehyde reductase Ahr): enables, IDA PMID:22731523; IDA PMID:23093176; IEA
- dkgA (methylglyoxal reductase DkgA): enables, EXP PMID:16077126; EXP PMID:19429550; EXP PMID:23990306; IDA PMID:25108218; 1 more
- dkgB (methylglyoxal reductase DkgB): enables, EXP PMID:16077126; EXP PMID:23990306; IEA
- gpr (L-glyceraldehyde 3-phosphate reductase): enables, EXP PMID:16077126; EXP PMID:18620424; EXP PMID:23990306; IEA
- pdxI (pyridoxal reductase): enables, IBA
- tas (putative NADP(H)-dependent aldo-keto reductase Tas): enables, NAS PMID:14517983
- yahK (aldehyde reductase, NADPH-dependent): enables, IDA PMID:23093176; IEA
- ybbO (NADP(+)-dependent aldehyde reductase YbbO): enables, IDA PMID:25108218; IDA PMID:27134112
- yeaE (methylglyoxal reductase YeaE): enables, EXP PMID:16077126; EXP PMID:23990306; IEA
- yghA (NADP(+)-dependent aldehyde reductase): enables, IDA PMID:25108218
- yqhD (NADPH-dependent aldehyde reductase YqhD): enables, IDA PMID:15327949; EXP PMID:18211903; EXP PMID:19429550; EXP PMID:19609521; 3 more
